Organism: Macaca mulatta
Source: Gene Ontology annotations
Aspect: molecular function
Evidence codes: IBA biological aspect of ancestor; IEA electronic annotation

Genes annotated directly (3):
- OTOP3 (otopetrin 3): enables, IBA; IEA
- OTOP2 (otopetrin 2): enables, IBA; IEA
- OTOP1 (otopetrin 1): enables, IBA; IEA

Genes annotated directly: enables, IEA (7):
ASIC5 ATP6 NOX5 SLC4A11 SLC7A11 STING1 TMEM175

Further genes annotated to more specific terms (21):
- A0A5F7ZJD3
- A0A1D5QMD2
- ATP5F1A (ATP synthase F1 subunit alpha)
- ATP5PD (ATP synthase peripheral stalk subunit d)
- A0A5F8AJS7
- ATP5ME (ATP synthase membrane subunit e)
- LOC699117 (ATP synthase subunit d, mitochondrial-like)
- DONSON (DNA replication fork stabilization factor DONSON)
- ATP5PF (ATP synthase peripheral stalk subunit F6)
- F7ALL9
- ATP5MG (ATP synthase membrane subunit g)
- ATP5F1B (ATP synthase F1 subunit beta)
- HVCN1
- F7GMK9
- ATP5F1C (ATP synthase F1 subunit gamma)
- F6ZYK2
- ATP5PB (ATP synthase peripheral stalk-membrane subunit b)
- A0A5F7ZTZ8
- ATP8 (ATP synthase F0 subunit 8)
- ATP5F1E (ATP synthase F1 subunit epsilon)
- ATP5F1D (ATP synthase F1 subunit delta)

GO term: proton channel activity
Enables the facilitated diffusion of a hydrogen ion (by an energy-independent process) involving passage through a transmembrane aqueous pore or channel without evidence for a carrier-mediated mechanism.
Identifier: GO:0015252
Synonyms: hydrogen ion channel activity
Parent terms: is a monoatomic cation channel activity; is a proton transmembrane transporter activity
Child terms with annotated genes: voltage-gated proton channel activity (1); proton-transporting ATP synthase activity, rotational mechanism (21)
